microRNA set: GPI anchor binding (GO:0034235)
Species: Homo sapiens
Database: miEAA, GO Annotations indirect mature

microRNAs (127):
hsa-miR-20a-5p, hsa-miR-6729-5p, hsa-miR-4781-5p, hsa-miR-4783-5p, hsa-miR-1228-5p, hsa-miR-515-5p, hsa-miR-582-3p, hsa-miR-3692-5p, hsa-miR-520b-3p, hsa-miR-4286, hsa-miR-302d-3p, hsa-miR-4722-5p, hsa-miR-106b-5p, hsa-miR-6787-3p, hsa-miR-6829-3p, hsa-miR-20b-5p, hsa-miR-485-5p, hsa-miR-7110-3p, hsa-miR-6893-5p, hsa-miR-5089-5p, hsa-miR-6833-3p, hsa-miR-6729-3p, hsa-miR-764, hsa-miR-133a-5p, hsa-miR-33b-3p,
hsa-miR-302e, hsa-miR-372-3p, hsa-miR-4494, hsa-miR-16-5p, hsa-miR-6807-5p, hsa-miR-150-5p, hsa-miR-4768-5p, hsa-miR-512-3p, hsa-miR-6884-5p, hsa-miR-335-5p, hsa-miR-520g-3p, hsa-miR-3135b, hsa-miR-93-5p, hsa-miR-106a-5p, hsa-miR-1207-3p, hsa-miR-486-3p, hsa-miR-519e-5p, hsa-miR-520a-3p, hsa-miR-6504-3p, hsa-miR-17-5p, hsa-miR-520e-3p, hsa-miR-216b-5p, hsa-miR-766-5p, hsa-miR-302b-3p, hsa-miR-4692,
hsa-miR-4768-3p, hsa-miR-101-3p, hsa-miR-3199, hsa-miR-520c-3p, hsa-miR-6809-3p, hsa-miR-1290, hsa-miR-1827, hsa-miR-8052, hsa-miR-7160-5p, hsa-miR-6808-5p, hsa-miR-6750-5p, hsa-miR-552-3p, hsa-miR-4320, hsa-miR-186-3p, hsa-miR-7106-5p, hsa-miR-4269, hsa-miR-139-3p, hsa-miR-373-3p, hsa-miR-1-3p, hsa-miR-511-5p, hsa-miR-640, hsa-miR-4279, hsa-miR-7151-3p, hsa-miR-203b-3p, hsa-miR-1287-5p,
hsa-miR-365b-5p, hsa-let-7b-5p, hsa-miR-6506-5p, hsa-miR-6753-5p, hsa-miR-526b-3p, hsa-miR-4635, hsa-miR-365a-5p, hsa-miR-4287, hsa-miR-520d-3p, hsa-miR-6836-3p, hsa-miR-8079, hsa-miR-6721-5p, hsa-miR-6778-3p, hsa-miR-1245a, hsa-miR-4685-3p, hsa-miR-4478, hsa-miR-302a-3p, hsa-miR-519d-3p, hsa-miR-6825-5p, hsa-miR-3929, hsa-miR-4649-3p, hsa-miR-1976, hsa-miR-6791-3p, hsa-miR-515-3p, hsa-miR-6727-3p,
hsa-miR-302c-3p, hsa-miR-5589-5p, hsa-miR-3658, hsa-miR-4649-5p, hsa-miR-520h, hsa-miR-519e-3p, hsa-miR-619-5p, hsa-miR-940, hsa-miR-6747-3p, hsa-miR-4740-3p, hsa-miR-6822-5p, hsa-miR-4722-3p, hsa-miR-6715b-5p, hsa-miR-5681b, hsa-miR-7113-5p, hsa-miR-4731-5p, hsa-miR-6740-3p, hsa-miR-6873-3p, hsa-miR-7-5p, hsa-miR-136-5p, hsa-miR-4706, hsa-miR-6817-3p, hsa-miR-3934-5p, hsa-miR-1224-3p, hsa-miR-4514,
hsa-miR-4774-5p, hsa-miR-942-5p
